GO term: establishment of monopolar cell polarity
Species: Rattus norvegicus
Database: Gene Ontology annotations
Description: The specification and formation of monopolar intracellular organization or cell growth patterns. Monopolar cell organization is directional organization along an axis.
Identifier: GO:0061162
Parent terms: is a establishment of cell polarity; is a establishment or maintenance of monopolar cell polarity
Child terms with annotated genes: establishment of apical/basal cell polarity (23)
Aspect: biological process
Evidence codes: ISO sequence orthology

Genes annotated directly (1):
- Map1b (microtubule-associated protein 1B): acts upstream of or within, ISO

Further genes annotated to more specific terms (23):
Camsap3, Cdc42, Fat1, Foxf1, Foxj1, Fscn1, Ift20, Lama1, Msn, Myo9a, Nherf1, Ophn1, Patj, Prkci, Ptk7, Rhoa, Scrib, Sh3bp1, Spag6l, Syne4, Tcf15, Ttc8, Wnt5a
